YAP1
Homo sapiens, Enrichr library BioPlex 2017

Set type: proteins that physically interact with the named protein or belong to its complex
Resource: http://bioplex.hms.harvard.edu/

Genes (11):
BTRC, TEAD4, ARRDC1, PALS1, CYYR1, PRRG4, PTPN14, DEFA6, TEAD2, LDLRAD4, BAG4
